Organism: Drosophila melanogaster
Source: Alliance of Genome Resources curated wild-type expression

Genes expressed here (1):
- Or46a (Odorant receptor 46a): (pharate adult stage P15(ii), in situ reporter) PMID:16571743; (pharate adult stage P15(i), in situ reporter) PMID:16571743; 20 more

Structure: adult olfactory receptor neuron Or46aA
Adult olfactory receptor neuron (ORN) that expresses Or46aA and has its sensory dendrite in maxillary palp basiconic sensillum pb2 (Benton et al., 2025). It responds to phenol and methylphenols (Benton et al., 2025). Its axon innervates antennal lobe glomerulus VA7l, bilaterally (Benton et al., 2025). It expresses sNPF (Carlsson et al., 2010). It develops from an Nab precursor (Benton et al., 2025). There are approximately 8-12 of these cells on each side (Grabe et al., 2016; Benton et al., 2025).
Identifier: FBbt:00067052
Synonyms: adult ORN Or46a; odorant receptor neuron Or46a; ORN (Or46aA); ORN pb2B; ORN_VA7l
Parent terms: is a adult antennal olfactory receptor neuron; is a maxillary palp olfactory receptor neuron; is a sNPF neuron; is a bilateral antennal lobe receptor neuron; is a adult neurosecretory neuron; is a adult peptidergic neuron
